Disease: pseudohermaphroditism
Species: Homo sapiens
Database: Alliance of Genome Resources disease annotations
Identifier: DOID:3765
Synonyms: indeterminate sex and pseudohermaphroditism
Parent terms: is a disorder of sexual development
Child terms with annotated genes: persistent Mullerian duct syndrome (2); 17-beta hydroxysteroid dehydrogenase 3 deficiency (2); Leydig cell hypoplasia (1)
Evidence codes: IEA electronic annotation

Associated genes (3):
- HSD17B3 (hydroxysteroid 17-beta dehydrogenase 3): implicated via orthology, IEA based on IFA38 (Sce)
- HSD17B12 (hydroxysteroid 17-beta dehydrogenase 12): implicated via orthology, IEA based on IFA38 (Sce)
- HSDL1 (hydroxysteroid dehydrogenase like 1): implicated via orthology, IEA based on IFA38 (Sce)

Further genes annotated to more specific terms (4):
LHCGR, AMHR2, HSD17B4, AMH
